ZNF141 (zinc finger protein 141)
Homo sapiens, ChEA3 tissue library, endocrine glands

Content: genes co-expressed with the factor in samples of this tissue

Co-expressed genes (300):
AL023806.1, RP11-58E21.1, LIPT1, C4orf36, POC1B, TCEANC2, C12orf60, DMC1, NEGR1, RP11-665C16.9, IGFL4, DCDC1, SLC13A4, TBCB, EPPIN, ZNF564, BMS1P17, HARBI1, MS4A6A, LDHBP1, RP11-484L7.2, RP11-15J10.8, SGK3, CCDC125, CTD-2568A17.1,
C1QC, FTLP5, NDUFS2, FABP3, DRC8, TZMP1, RPSAP36, CTD-2331H12.8, RPL15P2, NIM1K, FTH1P8, FTH1P4, CYP4F8, CPLX4, NPM1P27, CCDC74BP1, PLA2G2D, TWF2, FBXO24, RP11-378G13.2, NYAP2, AC092610.12, RP11-669B18.1, FCER1G, SAMD3,
TIMD4, RP11-157L3.11, PRRG4, OLA1P3, RP11-718B12.1, SPAG11B, RPL29P12, IGDCC3, LGALS9C, SUMO2P3, AIF1, OR1N2, RP11-428O23.1, RP11-58K22.2, HNRNPUP1, C1QB, AC011380.8, CHCHD2P9, ADCY2, RPS11P1, CH17-8C20.4, ZNF726, RBMXP2, NGDN, CLEC3A,
PNLIPP1, NME7, RP11-216N14.7, GLYAT, RP11-104C4.6, OR7D2, SPATA2P1, PTPN5, RPL5P8, RP1-217P22.2, RP11-87C12.2, CRLF2, CTD-2290C23.1, RPL39L, SGMS1, RNF222, RP11-586D19.1, AC068522.4, SEC14L5, CDNF, TRIM31, NLGN4Y, GTF2IRD2, UBAP1L, AC011530.4,
BRDT, CHRDL2, ACTR3B, RP11-190G13.4, MYLK3, ZNF101, GPX1P2, SEM1, LRRC7, FUT1, TYROBP, SPAG16, ZNF506, RP11-216M21.1, RP11-613M10.9, RNFT1, CCDC144BP, CDC42P6, LGMNP1, RP11-490G8.1, CSTL1, AC009299.4, RPS26P3, RP11-815N9.2, GPX1,
MAGEB10, ATP5F1AP2, TAF10, FGF13, COA6, GBP6, FAM234B, CATSPERG, AMER3, LGALS9, CCNB3P1, KDM4D, KCNJ14, TESPA1, TPTE2P6, ZNF548, LIMD2, RPL37P2, C11orf24, NAP1L6P, NDP, SLC27A5, SPATA31A7, PIK3C3, AP000662.9,
SLC7A14, FAM86B3P, ZNF93, MATK, USP29, RPS15P5, AC004158.1, SETD6, GPR141, PRR4, PSMD9, GLUD2, RP11-288G3.3, TMEM150B, FTH1P1, DNAJC17, RPL12P38, RNF208, DMWD, FUT2, AP1S3, ULK2, TCF21, PSME2P2, FBXW10,
NDUFV2P1, IFI27, SCTR, PTPN6, DNAAF4, CTRL, TSLIG3C, C12orf76, AC139143.2, SFR1, GGNBP2, KLRD1, CRTAM, EIF5AL1, NIPAL2, HSP90AB2P, PACRG, LAT2, FAUP1, RP11-536C10.3, CAMTA1, NOS2, PRR3, RP11-597D13.7, TECRL,
OR51E2, RP11-542C16.2, CRNKL1, NANOG, SUZ12P1, HEPHL1, BRMS1, WDR81, AC010677.5, TMSB4XP4, RP11-531F16.3, IFITM2, RP11-763B22.3, PRF1, GIPR, OSGEP, RP11-343B5.1, SMIM7, ZNF227, RAD51B, ZNF605, RPL21P129, RPL5P22, ZNF813, CHIAP2,
VHL, ZNF519, SLC7A13, VPS53, GSDMA, DTNBP1, CYP3A5, CTD-2192J16.15, NLRP3, TMEM256-PLSCR3, HPD, LCTL, NCOA5, SLC25A16, CLEC7A, RPS4XP6, FBXO11, FAM76A, SPAG8, FLT3LG, CCDC137, ZNF891, BDH1, RP11-134K1.2, AC096664.1,
CHEK1, GUSBP3, FRG2, POTEKP, RPL10P15, RP11-124L9.1, GPX1P1, HTR1D, POLR3A, ACTG1P14, GPATCH2, PITPNB, ZNG1A, KCNC4, GRAMD1A, QTMAN, ALOX12P2, MRPL48, INO80C, GP6, RPL23AP63, GTF2IP7, NHEJ1, RSU1P2, AP000281.1,
PLAAT4, ACTBP11, FUT2BP, RPL5P17, SLC1A6, RP11-159H3.1, MBD5, PABPC1P4, ORC2, TAMM41, SPIB, ARHGDIG, GTSF1, SNRPB2, CYB5R5, TMEM35A, AC111200.2, TUBAP2, HSD17B13, LRRC27, MDP1, SCRG1, RPL26P35, FTLP3, AC006335.11
